GO term: regulation of acetylcholine uptake
Species: Gallus gallus
Database: Gene Ontology annotations
Description: Any process that modulates the frequency, rate or extent of the directed movement of the neurotransmitter acetylcholine into a cell.
Identifier: GO:0051631
Synonyms: regulation of acetylcholine import
Parent terms: is a regulation of amine transport
Regulates: regulates acetylcholine uptake
Aspect: biological process
Evidence codes: IEA electronic annotation

Genes annotated directly (1):
- SLC17A8 (solute carrier family 17 member 8): involved in, IEA
